# TG(18:3(6Z,9Z,12Z)/22:4(7Z,10Z,13Z,16Z)/18:3(6Z,9Z,12Z))

Organism: Homo sapiens
Source: Harmonizome dataset HMDB Metabolites of Enzymes
Set type: metabolite
Association: protein-metabolite associations by manual literature curation
Measurement: association by literature curation

Genes (34):
APOA1, APOA4, APOA5, APOB, APOC3, APOE, CD36, CEL, CES1, CETP, CPT1A, CPT1B, CPT2, DGAT1, DGAT2, LIPA, LIPC, LIPE, LIPF, LIPG, LPL, MGLL, MOGAT1, MOGAT2, MOGAT3,
MTTP, P4HB, PLB1, PNLIP, PNLIPRP1, PNLIPRP2, PNPLA3, PNPLA4, SLC27A1

Link: http://www.hmdb.ca/metabolites/HMDB53139
